# hyperlipoproteinemia type IV

Organism: Xenopus laevis
Source: Alliance of Genome Resources disease annotations
Evidence codes: IEA electronic annotation

A hypertriglyceridemia disorder, often with autosomal dominant inheritance. It is characterized by the persistent elevations of plasma TRIGLYCERIDES, endogenously synthesized and contained predominantly in VERY-LOW-DENSITY LIPOPROTEINS (pre-beta lipoproteins). In contrast, the plasma CHOLESTEROL and PHOSPHOLIPIDS usually remain within normal limits.

Associated genes (2):
- apoa5.L (apolipoprotein A5 L homeolog): implicated via orthology, IEA based on APOA5 (Hsa)
- apoa5.S (apolipoprotein A5 S homeolog): implicated via orthology, IEA based on APOA5 (Hsa)

Identifier: DOID:1172
Synonyms: carbohydrate inducible hyperlipemia; endogenous hyperlipidaemia; familial hyperlipoproteinemia type 4; Familial Type IV Hyperlipoproteinemia; Fredrickson type IV hyperlipoproteinemia; Fredrickson type IV lipidaemia
Parent terms: is a Hypertriglyceridemia; is a Hyperlipoproteinemias
